Organism: Homo sapiens
Source: Harmonizome dataset NURSA Protein-Protein Interactions
Set type: interacting protein
Association: protein-protein associations by co-occurrence of proteins in complexes recovered using IP-MS
Measurement: protein complex by immuno-precipitation followed by mass spectrometry

Genes (1):
PLEKHM1

Gene list: MYL12A
myosin, light chain 12A, regulatory, non-sarcomeric. This gene encodes a nonsarcomeric myosin regulatory light chain. This protein is activated by phosphorylation and regulates smooth muscle and non-muscle cell contraction. This protein may also be involved in DNA damage repair by sequestering the transcriptional regulator apoptosis-antagonizing transcription factor (AATF)/Che-1 which functions as a repressor of p53-driven apoptosis. Alternate splicing results in multiple transcript variants. A pseudogene of this gene is found on chromosome 8.[provided by RefSeq, Dec 2014] (NCBI Entrez Gene Database, 10627)
Link: http://www.ncbi.nlm.nih.gov/gene/10627
